Organism: Homo sapiens
Source: miEAA, miRTarBase mature

microRNAs (1):
- hsa-miR-335-5p

microRNA set: GATA5
